# ZNF737 (zinc finger protein 737)

Organism: Homo sapiens
Source: ChEA3 tissue library, heart
Content: genes co-expressed with the factor in samples of this tissue

Co-expressed genes (300):
ZSCAN12, SMAD2, ARID2, ZNF708, PRR14L, ICE2, ZNF124, ZNF138, ZNF850, ZNF43, ZNF551, ZNF141, RANBP2, MAGI3, ESCO1, RFX3, ZNF681, DENND11, ZNF254, ZNF268, ZMYM4, ZNF426, ERCC6L2, LRP6, ZNF678,
ZFP62, ZNF792, SMARCAD1, ZNF660, ZNF451, INTS2, ZNF107, PDS5B, SLC60A2, ZNF519, ZGRF1, REST, ZNF606, ZNF714, ANGEL2, EIF4B, ZNF28, ZBTB34, TNKS, ZNF286A, LIFR, DICER1, DENND4C, PIK3C3, WDR35,
ZDBF2, MPHOSPH9, RAPGEF6, ZNF788P, SLC5A3, ZNF644, NUP155, CENPC, SETD2, MIER3, XRCC2, ZNF587, CCNT2, TCF20, ZNF614, ATAD2B, MBTD1, ZNF445, TOPBP1, MIB1, ZBTB8B, JMJD1C, DNA2, BDP1, SELENOI,
CDKAL1, ZNF623, ZNF780A, PRKDC, ICE1, FAM227A, SMAD5, ANAPC1, NUP205, RLF, ZMYM1, QSER1, CHD6, NIPBL, MIS18BP1, SLX4IP, UTP20, APAF1, AHCTF1, ZNF776, UBR5, ZNF627, GSTCD, SUV39H2, NRIP1,
N4BP2, E2F5, BIRC6, ZFYVE9, CEP162, NSD3, TPR, ZNF430, CCDC138, HAUS6, RP11-313J2.1, U2SURP, POFUT3, ZSCAN29, ZNF518B, BRIP1, ZNF85, ETNK1, BMPR1A, HACE1, MSH6, DYNC2H1, MAP3K4, TP53BP1, ZNF549,
ZRANB3, RBM26, FAM169A, IREB2, ZNF669, WNK3, SF3B1, FAM135A, GXYLT1, SKIL, ARFGEF1, ZNF616, BRWD3, ZNF443, ZNF836, ZNF431, FZD3, ZFP82, NUP153, ZNF33B, ZNF483, KIAA1958, UBXN7, WAPL, CHD8,
FUBP1, ZNF207, ZBTB33, ZNF730, STRBP, FLVCR1, MLH3, PTPRG, CEP350, HELLS, ATF7IP, ZNF543, ZNF33A, PANK3, ZNF721, TUT4, MEX3C, TBC1D32, AGO1, PIK3R4, H1-3, TTC17, MCM9, CCDC150, ATF2,
BTBD7, TPP2, PALS2, ZFP14, POMK, ZNF525, ADGRL2, CD2AP, ZNF480, RBM12, RAD54L2, TET1, ZNF595, USP6NL, MCM8, MRPL42, SENP5, WDFY3, WDR19, AASDH, HELB, ZNF214, EDRF1, S100PBP, GPATCH2L,
MDN1, GPALPP1, ADGRV1, ZNF521, POU2F1, LIN54, CEP192, MSH2, NUP160, TTF2, SCAF8, NUFIP2, SETX, DDHD1, PLCH1, CCDC14, DMTF1, VEZT, AGO3, CKAP5, ESCO2, RGPD6, DDX6, LGR4, ZNF121,
SPICE1, CPSF6, UBN2, ATM, NDC1, ZNF195, RP11-255H23.2, ZNF557, ZKSCAN3, KRABD5, SRBD1, ZBED6, ZNF625, ACVR2B, NUP50, TMEM33, THUMPD1, NUDT21, ZNF510, VMA21, CNTRL, ZNF101, KLHL23, ZIK1, MAPK8,
GEN1, TLK2, ZNF92, ZNF594, GPATCH2, RBM27, CHD2, ZNF35, SUDS3, XRCC5, CCDC88A, STXBP4, TTC28, POLA1, ZBTB24, DMXL2, ZNF507, ZNF726, ZNF329, SP4, OTUD3, GMPS, PTBP2, CLCN5, SPATA7,
THOC1, NCBP3, BRAF, CEP290, TRIM33, DHX57, IPO9, TIA1, TCF12, THAP12, SCML2, TXNDC16, TIAM2, MTF2, ZNF749, ANKRD17, CEP295, LATS1, ZNF260, ZNF608, LIN7C, RPGRIP1L, BNIP3P17, BAG4, RP11-382A20.3
